Disease: hereditary spastic paraplegia 23
Species: Homo sapiens
Database: GenCC gene-disease validity submissions
Identifier: MONDO:0010046

Genes (1):
- DSTYK (dual serine/threonine and tyrosine protein kinase): supportive (autosomal recessive, Orphanet) PMID:28157540; strong (autosomal recessive, G2P) PMID:28157540; moderate (autosomal recessive, PanelApp Australia) PMID:28157540
